GO term: aspartic endopeptidase activity, intramembrane cleaving
Species: Gallus gallus
Database: Gene Ontology annotations
Description: Catalysis of the hydrolysis of nonterminal peptide bonds in a polypeptide chain, occurring within a membrane.
Identifier: GO:0042500
Parent terms: is a aspartic-type endopeptidase activity
Aspect: molecular function
Evidence codes: IBA biological aspect of ancestor; IEA electronic annotation; ISS sequence or structural similarity

Genes annotated directly (7):
- SPPL2C (signal peptide peptidase like 2C): enables, IEA; IBA
- NCSTN (nicastrin): contributes to, IEA
- SPPL2A (signal peptide peptidase like 2A): enables, IEA; IBA
- HM13 (histocompatibility minor 13): enables, IEA; IBA
- PSEN1 (presenilin 1): enables, IEA; IBA; ISS
- SPPL3 (signal peptide peptidase like 3): enables, IEA
- PSEN2 (presenilin 2): enables, IEA; IBA; ISS

Shown not to apply (1):
- SPPL2C : enables, ISS
